Organism: Homo sapiens
Source: Enrichr library Virus-Host PPI P-HIPSTer 2020
Set type: human proteins that interact, or are predicted to interact, with a virus or viral protein
Resource: http://phipster.org/

Genes (34):
YWHAB, STAT3, SRC, VCP, UBC, YWHAH, APP, BRCA1, CDK2, SFN, TERF2, ATM, RB1, CSNK2A1, TERF1, RBL1, RAD23B, SUMO1, NUDT6, YWHAE, GRB2, RBL2, YWHAG, SQSTM1, CTNNB1,
EZR, TARS1, MSN, NUDT15, YWHAZ, YWHAQ, ELAVL1, SUMO2, STAT1

Set: Horsepox virus HSPV116 (VD10, 8-oxo-dGTP pyrophosphatase MutT and related house-cleaning NTP pyrophosphohydrolases)
